# G protein-coupled receptor internalization

Organism: Danio rerio
Source: Gene Ontology annotations
Aspect: biological process
Evidence codes: IBA biological aspect of ancestor

The process that results in the uptake of a G protein-coupled receptor into an endocytic vesicle.

Genes annotated directly (1):
- arrb2a (arrestin, beta 2a): involved in, IBA

Identifier: GO:0002031
Synonyms: G-protein coupled receptor internalization
Parent terms: is a receptor internalization; part of desensitization of G protein-coupled receptor signaling pathway
